Phenotype: decreased rate of cell separation after cytokinesis
Species: Schizosaccharomyces pombe
Database: PomBase single-locus phenotype annotations
Description: A cellular process phenotype observed in the vegetative growth phase of the life cycle in which the rate, or speed, of cell separation after cytokinesis is decreased.
Identifier: FYPO:0005628
Synonyms: decreased rate of cell separation after cytokinesis during vegetative growth; decreased rate of mitotic cytokinetic cell separation; decreased rate of septum digestion after cytokinesis; reduced rate of cell separation after cytokinesis
Parent terms: is a abnormal cell separation after cytokinesis

Genes whose perturbation gives this phenotype (4):
- arp3 (ARP2/3 actin-organizing complex actin-related protein subunit Arp3): arp3-c1 (amino_acid_mutation, Not assayed or wild type, microscopy) PMID:30709916
- fim1 (fimbrin): fim1delta (deletion, microscopy) PMID:20705466
- gef3 (RhoGEF for Cdc42/Rho3/Rho4 (Gef3)): gef3delta (deletion, microscopy) PMID:24947517
- pkd2 (plasma membrane TRP-like calcium ion channel Pkd2): pkd2+ (wild_type, Knockdown, microscopy) PMID:31116668
